# regulation of Rac protein signal transduction

Organism: Macaca mulatta
Source: Gene Ontology annotations
Aspect: biological process
Evidence codes: IBA biological aspect of ancestor; IEA electronic annotation

Any process that modulates the frequency, rate or extent of Rac protein signal transduction.

Genes annotated directly (4):
- SH3BP1 (SH3 domain binding protein 1): involved in, IBA
- KBTBD7 (kelch repeat and BTB domain containing 7): involved in, IBA; IEA
- CADM4 (cell adhesion molecule 4): involved in, IBA
- ARHGAP17 (Rho GTPase activating protein 17): involved in, IBA

Genes annotated directly: involved in, IEA (4):
- KBTBD6 (kelch repeat and BTB domain containing 6)
- ARF6 (ADP ribosylation factor 6)
- GABARAP (GABA type A receptor-associated protein)
- OGT (O-linked N-acetylglucosamine (GlcNAc) transferase)

Further genes annotated to more specific terms (16):
ARHGAP24, ARHGAP44, CCR7, CRK, DAG1, DOK7, LRP4, MUSK, PIK3CB, PIK3CG, RASGRF1, SRC, STMN3, TEK, TNS3, WNT5A

Identifier: GO:0035020
Parent terms: is a regulation of small GTPase mediated signal transduction
Regulates: regulates Rac protein signal transduction
Child terms with annotated genes: negative regulation of Rac protein signal transduction (3); positive regulation of Rac protein signal transduction (13)
